Disease: Kidney Neoplasm
Species: Homo sapiens
Database: DisGeNET, all sources
UMLS: C0022665
Class: Neoplastic Process

Score 0.3 or more (40):
VHL, BAP1, FLCN, FH, TSC2, BRAF, ABCB1, HLTF, BCOR, EIF4EBP1, IL2, MAPK1, PTGS2, NDRG1, ATP7B, AXL, CCND1, KYAT1, CDKN1B, CYP1A1, GSTT1, TNFRSF9, NF2, MAPK3, RAF1,
RANBP1, SLC5A5, SOD2, AURKA, TPH1, TPT1, TNFSF10, IL32, DNM3, HPGDS, UBE2T, HAMP, FIGNL1, RASSF5, ESCO2

Score 0.1 to 0.3 (13):
- KRAS (KRas proto-oncogene, GTPase)
- CHEK2 (checkpoint kinase 2)
- ATM (ATM serine/threonine kinase)
- BRCA2 (BRCA2 DNA repair associated)
- MSH6 (mutS homolog 6)
- LMNA (lamin A/C)
- MLH1 (mutL homolog 1)
- MSH2 (mutS homolog 2)
- PMS2 (PMS1 homolog 2, mismatch repair system component)
- STK11 (serine/threonine kinase 11)
- TFE3 (transcription factor binding to IGHM enhancer 3)
- WRN (WRN RecQ like helicase)
- KLLN (killin, p53 regulated DNA replication inhibitor)

Score below 0.1, mostly text-mined (242):
TP53 WT1 TFEB KIT SDHB BHD CDKN2A HIF1A TSC1 EWSR1 MET OGG1 PAX2 PIK3CA VEGFA JADE1 CTNNB1 MITF RASSF1 MIR21 CA9 CTSL SARDH ENPEP FHIT
FOLH1 GATA3 IGF1R MAGEA2 MMP9 SLC25A3 PIK3CB PIK3CD PIK3CG REG1A S100A1 S100A4 SORD TGFA VIM PAX8 SLC22A13 PTPRU SDS TBC1D9 SOSTDC1 HAVCR1 SETD2 CD274 OSGIN1
WT1-AS NIBAN1 SLCO6A1 MAGEA2B GSTK1 ABL1 ACHE ADA ADM AKT1 ALOX5 AMFR ANPEP SLC25A5 APAF1 APRT BCHE BRCA1 CALB1 CASP1 CAT CD9 CD38 CD74 CDH1
CDH16 COL6A3 CRHR2 CSF1 CSF1R CSNK1E CTH CTSK CYLD CYP1B1 DECR1 DEFB1 DHCR24 DLG2 E2F1 E2F3 EGF EGFR EPAS1 EPHB2 EPO ERBB2 FGF9 FGFR1 MTOR
GABPA GABRE GDF9 GPC3 GOT2 CXCR3 MR1 HMOX1 HP HSP90AA1 HTC2 IGF1 IGF2 IGFBP7 IDO1 ITGAV CD82 KDR KRT7 KRT19 LAMP1 LNPEP LRPAP1 CYP4F3 SMAD3
MAGEA3 MAOB MAX MCM2 MFAP1 CD99 MKI67 MME MMP2 MPST MUC1 NF1 NFATC1 NFE2L2 NGFR NME1 NME2 NME4 NOS1 NTRK3 PAK1 SERPINA5 CHMP1A PDGFRB PLCG2
POLB POLR2G PPARG EIF2AK2 PTCH1 PTEN PTH RAB27B RAD51 RCVRN RPS6 S100B SAG SAI1 CXCL12 SDHD SFPQ SLC12A3 SMARCB1 SPAG4 TBP HNF1B ZNF354A TCF21 TGM2
TNF TRPC6 VCAM1 VDR WNT2 CXCR4 FZD5 AXIN1 AKR1C3 SLC13A2 CLDN8 CPQ SIX2 GIPC1 NMU ESM1 DICER1 SIRT3 SF3B1 SMUG1 PART1 LRIG1 CACYBP RGCC HILPDA
FOXP3 APH1A XAF1 GIPC2 TESC TMEM127 ZNF395 BCCIP REXO1 RHOU WNK1 ASPSCR1 FSD1 CDC73 SCUBE1 COL18A1 FSD1L KAT8 AKT1S1 CREB3L1 FNIP1 FOXP4 JAML ZFP42 UBE2QL1
CIBAR1 VENTXP1 GPBAR1 PGP MALAT1 MIR124-3 MIR193A MIR210 MIR221 MIR224 MIR23B MIR452 MIR146B NME1-NME2 DUX4 DERPC H3P10
